# TBP-class protein binding (GO:0017025)

Organism: Caenorhabditis elegans
Source: WormEnrichr library Coexpression Predicted GO Molecular Function 2018
Set type: genes predicted for the term from their co-expression with genes already linked to it

Genes (122):
- act-2 (Actin-2)
- air-1 (Aurora kinase)
- aos-1 (SUMO-activating enzyme subunit aos-1)
- ari-1.4 (Ariadne domain-containing protein;RBR-type E3 ubiquitin transferase)
- asb-1 (ATP synthase F(0) complex subunit B1, mitochondrial)
- atx-3 (Ataxin-3 homolog)
- bath-41 (BTB and MATH domain-containing protein 41)
- bath-42 (BTB and MATH domain-containing protein 42)
- bub-3 (Mitotic checkpoint protein bub-3)
- C01G5.5 (NADP-dependent oxidoreductase domain-containing protein)
- C27D9.1 (F-box domain-containing protein)
- cas-2 (C-CAP/cofactor C-like domain-containing protein)
- cdc-25.1 (M-phase inducer phosphatase cdc-25.1)
- cdc-7 (non-specific serine/threonine protein kinase)
- cdk-1 (Cyclin-dependent kinase 1)
- chl-1 (ATP-dependent DNA helicase chl-1)
- cpb-3 (Cytoplasmic polyadenylation element-binding protein 3)
- cpna-3 (VWFA domain-containing protein)
- cyb-2.1 (G2/mitotic-specific cyclin-B)
- cyb-2.2 (Cyclin N-terminal domain-containing protein)
- daf-18 (Phosphatidylinositol 3,4,5-trisphosphate 3-phosphatase and dual-specificity protein phosphatase daf-18)
- dhfr-1 (Putative dihydrofolate reductase)
- dhhc-6 (Palmitoyltransferase)
- drp-1 (Dynamin-1-like protein drp-1)
- dscc-1 (Sister chromatid cohesion protein DCC1)
- dut-1 (dUTP diphosphatase)
- dvc-1 (DNA-dependent metalloprotease dvc-1)
- edc-3 (DFDF domain-containing protein)
- eif-2A (Eukaryotic translation initiation factor 2A)
- eri-1 (3'-5' exonuclease eri-1)
- exo-3 (DNA-(apurinic or apyrimidinic site) endonuclease;exodeoxyribonuclease III)
- F40F8.11 (NADAR domain-containing protein)
- F52B5.2 (Protein kinase domain-containing protein)
- fem-2 (Protein phosphatase fem-2)
- fsn-1 (F-box/SPRY domain-containing protein 1)
- gla-3 (C3H1-type domain-containing protein)
- gld-3 (Defective in germ line development protein 3)
- gtf-2E1 (HTH TFE/IIEalpha-type domain-containing protein)
- gtf-2H3 (General transcription factor IIH subunit 3)
- him-3 (HORMA domain-containing protein)
- his-74 (Histone H3.3-like type 2)
- hop-1 (Presenilin hop-1)
- hpr-17 (uncharacterized protein)
- ima-1 (Importin subunit alpha-1)
- ima-2 (Importin subunit alpha-2)
- inx-14 (Innexin-14)
- inx-22 (Innexin)
- lin-54 (CRC domain-containing protein;Protein lin-54)
- marc-3 (E3 ubiquitin-protein ligase marc-3)
- mdt-8 (Mediator of RNA polymerase II transcription subunit 8)
- mei-1 (Meiotic spindle formation protein mei-1)
- mei-2 (Meiotic spindle formation protein 2)
- metl-1 (tRNA (guanine-N(7)-)-methyltransferase)
- mex-1 (C3H1-type domain-containing protein)
- mex-5 (Zinc finger protein mex-5)
- mex-6 (Zinc finger protein mex-6)
- mop-25.3 (MO25-like protein 3)
- mre-11 (Double-strand break repair protein mre-11)
- npp-19 (Nucleoporin NUP35)
- nse-1 (Phorbol-ester/DAG-type domain-containing protein)
- oma-2 (CCCH-type zinc finger protein oma-2)
- ooc-3 (Chloride channel CLIC-like protein 1)
- pas-1 (Proteasome subunit alpha type-6)
- pas-2 (Proteasome subunit alpha type-2)
- pas-6 (Proteasome subunit alpha type-1)
- pbs-1 (Proteasome subunit beta)
- pbs-2 (Proteasome subunit beta)
- pbs-3 (Proteasome subunit beta type-3)
- pbs-4 (Proteasome subunit beta type-2)
- pbs-5 (Proteasome subunit pbs-5)
- pbs-6 (Proteasome subunit beta type-1)
- pbs-7 (Proteasome subunit beta)
- pcn-1 (Proliferating cell nuclear antigen)
- pfn-1 (Profilin-1)
- pgap-1 (GPI inositol-deacylase)
- pie-1 (Pharynx and intestine in excess protein 1)
- plk-1 (Serine/threonine-protein kinase plk-1)
- pold-1 (DNA polymerase delta catalytic subunit)
- pos-1 (RNA-binding protein pos-1)
- puf-6 (Pumilio domain-containing protein 6)
- puf-7 (Pumilio domain-containing protein 7)
- rad-23 (UV excision repair protein RAD23)
- rad-51 (DNA repair protein RAD51 homolog)
- ran-1 (GTP-binding nuclear protein ran-1)
- ran-4 (putative nuclear transport factor 2)
- rars-2 (putative arginine--tRNA ligase, mitochondrial)
- rcor-1 (REST corepressor rcor-1)
- rga-3 (Rho-GAP domain-containing protein)
- rnp-8 (RRM domain-containing protein)
- rpa-2 (Replication protein A C-terminal domain-containing protein)
- rpb-3 (DNA-directed RNA polymerase RpoA/D/Rpb3-type domain-containing protein)
- rpn-1 (26S proteasome non-ATPase regulatory subunit 2)
- rpn-10 (26S proteasome non-ATPase regulatory subunit 4)
- rpn-11 (26S proteasome non-ATPase regulatory subunit 14)
- rpn-13 (Proteasomal ubiquitin receptor ADRM1 homolog)
- rpt-1 (26S proteasome regulatory subunit 7)
- rpt-2 (putative 26S proteasome regulatory subunit 4)
- rpt-3 (putative 26S proteasome regulatory subunit 6B)
- rpt-4 (putative 26S proteasome regulatory subunit 10B)
- rpt-5 (26S protease regulatory subunit 6A)
- samp-1 (Transmembrane protein 201 homolog)
- snpc-1.2 (SNAPc (Small Nuclear RNA Activating Complex) homolog)
- spn-4 (RRM domain-containing protein)
- sqv-7 (UDP-sugar transporter sqv-7)
- sucl-2 (Succinate--CoA ligase)
- sut-6 (FHA domain-containing protein)
- tbb-1 (Tubulin beta chain)
- tbc-2 (PH domain-containing protein)
- tbg-1 (Tubulin gamma chain)
- tbp-1 (TATA-box-binding protein)
- tdpt-1 (5'-tyrosyl-DNA phosphodiesterase)
- tsp-12 (Tetraspanin-12)
- ubc-9 (SUMO-conjugating enzyme UBC9)
- ufd-3 (PUL domain-containing protein;Ubiquitin fusion degradation protein 3 homolog)
- vps-26 (Vacuolar protein sorting-associated protein 26)
- wago-1 (Argonaute protein wago-1)
- wdr-4 (tRNA (guanine-N(7)-)-methyltransferase non-catalytic subunit)
- wee-1.3 (Membrane-associated tyrosine- and threonine-specific cdc2-inhibitory kinase wee-1.3)
- zipt-1 (Zrt (ZRT), Irt- (IRT-) like Protein Transporter)
- zipt-11 (Zinc transporter ZIP11)
- zipt-7.1 (Zinc transporter zipt-7.1)
- zyg-11 (Early embryogenesis protein zyg-11)
